Cadmium Poisoning
Rattus norvegicus, Rat Genome Database disease ontology annotations

Poisoning occurring after exposure to cadmium compounds or fumes. It may cause gastrointestinal syndromes, anemia, or pneumonitis.

Identifier: DOID:9001191
Synonyms: Itai Itai
Parent terms: is a Poisoning
Evidence codes: IEP expression pattern; ISO sequence orthology

Genes annotated directly (12):
- Gpx1 (glutathione peroxidase 1): treatment, IEP PMID:24954678
- Cpa1 (carboxypeptidase A1): IEP PMID:15865404
- Ada (adenosine deaminase): treatment, IEP PMID:27491636
- Enpp2 (ectonucleotide pyrophosphatase/phosphodiesterase 2): IEP PMID:24361405
- Gpx4 (glutathione peroxidase 4): ISO from CTD PMID:20643113
- Selenop (selenoprotein P): ISO from CTD PMID:20643113
- Ache (acetylcholinesterase): treatment, IEP PMID:27491636
- Htt (huntingtin): ISO from CTD PMID:19845833
- Il6 (interleukin 6): IEP PMID:19462680
- Gsr (glutathione-disulfide reductase): treatment, IEP PMID:24200859
- Mt3 (metallothionein 3): ISO PMID:20371971
- Nudt1 (nudix hydrolase 1): IEP PMID:11817101
